# estrogen receptor signaling pathway

Organism: Mus musculus
Source: Gene Ontology annotations
Aspect: biological process
Evidence codes: IBA biological aspect of ancestor; IDA direct assay; IEA electronic annotation; IGI genetic interaction; IMP mutant phenotype; ISO sequence orthology; ISS sequence or structural similarity

A nuclear receptor-mediated signaling pathway initiated by an estrogen binding to an intracellular receptor of the nuclear receptor protein family, and ending with regulation of a downstream cellular process, e.g. transcription.

Genes annotated directly (11):
- Ahr (aryl-hydrocarbon receptor): involved in, ISO
- Carm1 (coactivator-associated arginine methyltransferase 1): acts upstream of or within, IGI with Esr1 PMID:12756295
- Ddx5 (DEAD box helicase 5): involved in, ISS; ISO
- Esr1 (estrogen receptor 1 (alpha)): acts upstream of or within, ISO | involved in, IBA; IEA; ISO
- Esr2 (estrogen receptor 2 (beta)): acts upstream of or within, IMP (occurs in epithelial cell; occurs in ventral prostate gland) PMID:12370428; IMP (occurs in epithelial cell; occurs in prostate epithelium) PMID:12370428 | involved in, IEA; IBA; ISO
- Gper1 (G protein-coupled estrogen receptor 1): involved in, IBA; ISO
- Psmc3ip (proteasome (prosome, macropain) 26S subunit, ATPase 3, interacting protein): involved in, ISO
- Rbfox2 (RNA binding protein, fox-1 homolog (C. elegans) 2): involved in, ISS; ISO
- Safb (scaffold attachment factor B): acts upstream of or within, IMP PMID:15798188 | involved in, IBA
- Taf7 (TATA-box binding protein associated factor 7): acts upstream of or within, IDA PMID:10438527
- Ubr5 (ubiquitin protein ligase E3 component n-recognin 5): acts upstream of or within, ISO

Genes annotated directly: involved in, ISS; IEA; ISO (4):
Trip4, Pou4f2, Ppargc1b, Ddx17

Genes annotated directly: involved in, IEA; ISO (4):
Ar, Ccdc62, Ncoa1, Padi2

Identifier: GO:0030520
Synonyms: intracellular estrogen receptor signaling pathway; nuclear receptor-mediated estrogen signaling pathway
Parent terms: is a nuclear receptor-mediated steroid hormone signaling pathway
